microRNA set: circ-LAMP1
Species: Homo sapiens
Database: miEAA, NPInter mature

microRNAs (1):
hsa-miR-615-3p
